GOBP_CELLULAR_RESPONSE_TO_INTERFERON_ALPHA
Mus musculus, MSigDB 2026.2.Mm, GO biological process

cellular response to interferon-alpha

Exact source: GO:0035457

Members (21):
- Tpr (translocated promoter region, nuclear basket protein)
- Myc (Myc proto-oncogene, bHLH transcription factor)
- Oas1f (2'-5' oligoadenylate synthetase 1F)
- Ro60 (Ro60, Y RNA binding protein)
- Ifit1bl2 (interferon induced protein with tetratricopeptide repeats 1B like 2)
- Ifi204 (interferon activated gene 204)
- Pde12 (phosphodiesterase 12)
- Axl (AXL receptor tyrosine kinase)
- Star (steroidogenic acute regulatory protein)
- Oas1e (2'-5' oligoadenylate synthetase 1E)
- Traf3ip3 (TRAF3 interacting protein 3)
- Ifit1 (interferon-induced protein with tetratricopeptide repeats 1)
- Ifit1bl1 (interferon induced protein with tetratricpeptide repeats 1B like 1)
- Oas1c (2'-5' oligoadenylate synthetase 1C)
- Ifit2 (interferon-induced protein with tetratricopeptide repeats 2)
- Gata3 (GATA binding protein 3)
- Gas6 (growth arrest specific 6)
- Oas1d (2'-5' oligoadenylate synthetase 1D)
- Oas1a (2'-5' oligoadenylate synthetase 1A)
- Ifnar1 (interferon (alpha and beta) receptor 1)
- Oas1h (2'-5' oligoadenylate synthetase 1H)
